abnormal ventral interneuron 1 morphology
Mus musculus, Mouse Genome Informatics, Mammalian Phenotype annotations of single-gene genotypes

any structural anomaly of the ventral interneurons that appear to control burst durations and are characterized by expression of En1, Foxd3, Dbx2, Pax6, and Irx3

Identifier: MP:0021103
Synonyms: abnormal V1 morphology
Parent terms: is a abnormal ventral interneuron morphology

Genes whose perturbation gives this phenotype (4):
- Nkx6-1 (NK6 homeobox 1): Nkx6-1<tm1Jlr>/Nkx6-1<tm1Jlr> PMID:10970877
- Pax6 (paired box 6): Pax6<Sey>/Pax6<Sey> PMID:14762144; Pax6<tm1Pgr>/Pax6<tm1Pgr> PMID:16525473
- Rnf220 (ring finger protein 220): Rnf220<em1Chek>/Rnf220<em1Chek> PMID:30177510
- Zc4h2 (zinc finger, C4H2 domain containing): Zc4h2<em1.1Yqd>/Zc4h2<em1.1Yqd> PMID:31336385
